# BCL11B (BCL11 transcription factor B)

Organism: Homo sapiens
Source: ChEA3 tissue library, adipose
Content: genes co-expressed with the factor in samples of this tissue

Co-expressed genes (300):
PRKCQ, CD5, TRAT1, LCK, GPR174, TRBC1, IL7R, THEMIS, UBASH3A, CD2, IKZF1, CD3D, NLRC3, SH2D1A, ICOS, CD247, SIRPG, TRBC2, TRBV5-1, TRBV19, ITK, P2RY10, TRAF3IP3, RASGRP1, TRAV13-1,
TXK, LEF1, TRAV19, KLRK1, TRAC, CD3E, TRBV29-1, PDE7A, ITGB7, KLRC4, TRBV20-1, TRAV29DV5, TRAV8-2, TRAV13-2, TRAV12-3, TBX21, TRAV26-1, TRAV9-2, CTSW, ITGAL, IL2RG, TRBJ1-5, CX3CR1, BTLA, KLRB1,
IPCEF1, STAP1, TCF7, TRBJ1-6, TRAV12-2, CD48, PRF1, GNLY, CLEC2D, TRGC1, TRBV2, CAMK4, CYTIP, TRAV23DV6, RASSF5, LTB, SLAMF1, FCRL6, TRBJ1-4, KLRC2, CCR7, PLAC8, TIGIT, TRGV10, CD40LG,
TRBV12-3, SLAMF6, MAL, EDAR, CTB-133G6.1, TRAV20, SEPTIN6, PIM2, ZAP70, TRAV8-6, TRAV8-3, PTPRC, FYB1, KLRF1, IGHV1OR15-1, RP11-294C11.4, EOMES, TRBV18, LAX1, SKAP1, GCSAM, SAMD3, TRBV7-2, TRAV2, TRAV4,
GPA33, IL2RB, ERMN, MS4A1, RP11-327P2.7, NUP210, TRAV17, TAGAP, CTLA4, KIF21B, SPOCK2, TRAV12-1, SELL, TRAV38-1, TRBV6-1, RP11-277P12.6, GZMH, TRBJ1-3, ANKRD55, TRDV1, PRKCB, TRAV8-1, TRAV6, TRBV15, KLRC4-KLRK1,
CCR12P, NKG7, NME8, CD8A, GVINP1, MYBL1, FCRL3, TRBV9, IGLV3-12, TRBV30, RP3-477M7.5, KCNA3, TRBV11-1, TRBJ1-1, RP11-402J7.2, GPR15, SH2D1B, DENND2D, TRAV21, TRBV10-3, C11orf21, DTHD1, NCR3, RIPOR2, SLA2,
DEF6, GFI1, BIN2, SEMA4D, TRGC2, DENND1C, PATL2, TRBV7-8, GZMK, TRAV1-2, TNFRSF17, TRBV6-6, TRBV5-4, TRBJ1-2, TMC8, CD79A, RP13-93L13.1, CASP1P2, CARD11, TRBV6-5, NCR1, ARHGAP30, CD8B, TRBV6-2, FCRL1,
CD28, TRAV25, TRAV5, FAM30C, TRAV1-1, TRAV10, GZMB, TRAV16, KIR3DS1, CXCR4, SNX20, CD19, PYHIN1, CERKL, S1PR5, SELPLG, HMGB3P32, PAG1, TRBV3-1, HPCAL4, CYLD, TRAV24, GBP5, TRAV35, IGHJ3P,
TRBV14, CD6, TRAV14DV4, TRAV36DV7, TRAV22, RHOH, LY9, TRBV7-9, TRAV38-2DV8, LCP2, GZMA, TRBV23-1, CLEC17A, MGAT4A, PARP8, SIT1, PTPN7, TCL1A, HSH2D, P2RY8, CYFIP2, SPN, MAP4K1, GPR171, KRT72,
SPATA13, JAK3, XCL2, TMEM156, CXCR2P1, RESF1, STAT4, TRAV30, TRAV27, NAT8B, JCHAIN, RGS18, TRDV2, RASAL3, RP11-493L12.6, TRAV26-2, CRTAM, CD69, TRAV3, ARL4C, GPSM3, RASA2, TMEM71, TTC24, ARRDC5,
TRBV24-1, CDC42SE2, CCR2, CLEC1B, DOCK8, SIDT1, JAKMIP1, CCR9, MYO1G, SATB1, CD244, PIK3CD, CCR6, TRBV10-2, CD53, LY75, ARHGAP9, IGLV3-13, JAML, BTN3A1, ENKUR, RCAN3, TRBV21-1, SORL1, FAM78A,
C12orf42, RASGRP2, HCLS1, PRKXP1, CEACAM21, TRBV7-6, IGKV1-17, ARHGAP25, TRBV5-6, CD300E, FTH1P22, DGKA, SLAIN1, HBB, CD7, WIPF1, GIMAP2, HNRNPA1P70, CD79B, TRBV4-1, TRAF1, INPP4A, P2RX5, ZBP1, FCRL2
